type 1 diabetes mellitus 2
Caenorhabditis elegans, Alliance of Genome Resources disease annotations

A type 1 diabetes mellitus that has material basis in autosomal dominant inheritance of mutation of the INS gene on chromosome 11p15.5.

Identifier: DOID:0110741
Synonyms: IDDM2; insulin-dependent diabetes mellitus 2; T1D2
Parent terms: is a autosomal dominant disease; is a inherited metabolic disorder; is a type 1 diabetes mellitus
Evidence codes: IEA electronic annotation

Associated genes (3):
- hxk-1 (Phosphotransferase): implicated via orthology, IEA based on Hk2 (Mmu)
- hxk-2 (Phosphotransferase): implicated via orthology, IEA based on Hk2 (Mmu)
- hxk-3 (Phosphotransferase): implicated via orthology, IEA based on Hk2 (Mmu)
